Organism: Homo sapiens
Source: ChEA3 tissue library, innate immunity
Content: genes co-expressed with the factor in samples of this tissue

Co-expressed genes (300):
HOXD10, HOXD11, TRIM55, AMOTL2, GATA6, HOXD9, FRMD6, BMP2, NR2E1, OXTR, WNT1, RRAGC, CTHRC1, TSPAN8, CCDC117, SYDE1, HOXB9, TPBG, SAXO1, TOP1, SSXP10, SLC22A3, FOXF1, LRRC32, TFPI2,
KCTD4, OSR2, FOXC2, NAALAD2, AADAC, TPRX2, SSTR2, LATS2, CEP85L, CYP7B1, MAGEA6, GFPT2, FOXD1, TNFRSF10D, GATA4, RP11-11A9.1, SNIP1, NKX2-5, OR7E101P, IL10, PXT1, NPIPB7, MYH1, PTX3, ITPKC,
IL31, RPL23AP80, GPR87, FGF2, ANGPTL4, RAB21, TUFT1, HOXC13, ZKSCAN8P2, HOXC9, PITX2, VN1R13P, BTC, IL27, MAGEA2, BHLHA15, MYH2, ACOD1, SOST, NID2, IRS4, PPP2R2A, GET4, AC010731.4, ARL5B,
ANKRD26P1, HAO2, RPSAP44, WASHC2A, UCP1, HSPB8, ATOH7, HMGA2, HOXC8, SNAPC1, PAPPA, ARHGAP23, PCDH19, SNX16, CLDN2, PSPC1, KRT8, OR6E1P, FAM177A1, NNMT, NOD1, SPATA31E1, MYOCD, RNASEH1P1, DNAJB6,
KRT18, EXT1, COX11P1, THAP1, KRT18P17, LHX2, POU1F1, RP5-892F13.2, TBX3, HSPA6, DNAJA1, RND1, TEK, TYRP1, ARSI, BAAT, MAGEB17, SAMD4A, MYH4, SLAMF7, KISS1R, BNC1, PTHLH, FNDC7, TBX2,
IL7, RP11-358N4.6, MAGEA2B, RP11-3L10.2, BMP4, RHCG, PANX1, CFHR3, HDX, PYY, PRSS23, IL15RA, HAND1, HSFY3P, SLAMF1, BLACE, IL1RN, TRIM64, VEGFC, TAGLN, SPSB1, ETV7, WASHC2C, TRIM75, PALS1,
KRT18P21, MRPS31P2, HAPLN3, SLC25A52, LGR5, C2orf66, CA13, JPH1, WNT11, GAST, ZNF654, KRT8P11, NOCT, HOXD8, TNFSF9, HIGD2B, CDC42EP4, TEKT1, OIT3, ANXA10, GJA9, DSC3, APOL2, NPY1R, CTB-134H23.2,
TNN, SOX17, OR5AU1, PASD1, TBCAP3, HAPLN1, AFF4, RP11-69M1.4, ADRB2, NUTM2F, TRIM64EP, AP000445.2, FCAMR, N4BP2L1, PGM5, MRPS15P1, NECTIN2, GPBP1, CCN1, RBM7, RP11-358N4.5, CGAS, FZD6, RNF19B, DNAAF1,
IGFBP4, CREBRF, LRRN4, NKX3-1, GBP1P1, SOCS1, BATF2, TXNL4B, FOXL1, SRD5A2, GPR132, NPPB, EFNA1, HMGB1P20, APOL1, ERFE, GPRC5C, ABTB2, CXCL11, GHC-602D8.2, CCNJ, GBP7, MGARP, PML, ZAN,
COLEC10, GRIN2C, CSTF3, FSTL3, RP11-472G23.3, FFAR3, PLK2, PLA2G12B, NCOA7, CD40, C11orf96, TCF7L1, FJX1, USP30, YTHDF3, RIGI, GBP4, TMEM63B, CCL5, RASSF8, GOLGA6A, KRT7, HNRNPM, DIRC3, PDGFRL,
ERAS, BLZF1, NPAS4, C4orf46, NTF6A, ARMCX1, ELOVL4, HSPH1, VSX2, COL5A3, TPTE2, SPINDOC, ISG20, YTHDF1, ANKRD31, OVOL3, DHX58, KRT19, ZNRF2, CLCF1, SSUH2, IP6K3, ACOX3, BTN1A1, NIPAL4,
CEP162, KISS1, GNRH2, SLC25A20P1, FSD1L, GDF6, OLFM5P, SLC6A13, PHLDB2, CDKN2B, PIWIL2, ATP10A, SLC13A3, CLIC4, ARSH, BPGM, RP11-726G1.1, KCTD8, TRAF3IP2, ADGRL4, CR1L, ESX1, DLL4, MAGEA3, TEAD4

Transcription factor: HOXD13 (homeobox D13)
